Cell type: Oligodendrocyte, Cerebellum, Medulloblastoma
Species: Homo sapiens
Database: CellMarker 2.0
Cell Ontology: CL:0000128
Papers: MYC Drives Group 3 Medulloblastoma through Transformation of Sox2 + Astrocyte Progenitor Cells. Cancer research 2019 (PMID 30862721)
Tissue: Cerebellum
Condition: Medulloblastoma

Marker genes (1):
- IGKV1D-37 (immunoglobulin kappa variable 1D-37 (non-functional)): reported as O4; experiment (PMID 30862721)
